Curated Gene Ontology annotations of one organism
Evidence codes: EXP inferred from experiment; ISS sequence or structural similarity

dihydrolipoyl dehydrogenase (NADH) activity (molecular function, GO:0004148)
- lpd (Dihydrolipoyl dehydrogenase): enables, ISS

double-stranded DNA 5'-3' DNA exonuclease activity (molecular function, GO:0051908)
- old (OLD nuclease): enables, EXP PMID:32009148

Organism: Thermus scotoductus SA-01
